Disease: Charcot-Marie-Tooth disease type 2R
Species: Homo sapiens
Database: Rat Genome Database disease ontology annotations
Description: A Charcot-Marie-Tooth disease type 2 that has material basis in homozygous or compound heterozygous mutation in the TRIM2 gene on chromosome 4q.
Identifier: DOID:0110161
Synonyms: CHARCOT-MARIE-TOOTH DISEASE, AXONAL, AUTOSOMAL RECESSIVE, TYPE 2R; Charcot-Marie-Tooth disease, axonal, type 2R; CHARCOT-MARIE-TOOTH NEUROPATHY, AXONAL, TYPE 2R; Charcot-Marie-Tooth neuropathy, type 2R; CMT2R
Parent terms: is a Charcot-Marie-Tooth disease type 2; is a autosomal recessive disease
Evidence codes: IAGP association of genotype and phenotype

Genes annotated directly (1):
- TRIM2 (tripartite motif containing 2): IAGP from ClinVar; IAGP from OMIM; IAGP from ClinVar PMID:16199547; 5 more
